Organism: Homo sapiens
Source: Enrichr library Rummagene kinases
Set type: gene sets mined from supplementary tables of open-access papers
Resource: https://rummagene.com/

Genes (11):
TP53, XBP1, MAP3K1, CSF1R, AGTR2, PRLR, ARID1A, JAK2, RERG, MAP3K13, CASP8

Gene list: PMC6008400-41416 2018 89 MOESM1 ESM.docx-0-AKT1 AKT1
Study: PMC6008400
